# digestive tract development (GO:0048565)

Organism: Caenorhabditis elegans
Source: WormEnrichr library GO Biological Process GeneRIF Predicted zscore
Set type: genes predicted for the term from their co-expression with genes already linked to it

Genes (200):
aat-5, abts-3, adm-2, aex-3, akap-1, atf-7, atgp-1, attf-4, bam-2, bug-1, C18B12.4, C24A8.6, C34F6.10, camt-1, ccch-1, cebp-1, ckr-2, clp-4, coel-1, cpna-5, crim-1, daf-19, daf-3, daf-4, daf-5,
dip-2, dlk-1, dmd-6, dyn-1, egl-44, egl-8, ephx-1, exc-5, exc-7, exp-2, F20D1.3, F21D12.3, F26F12.3, F28C1.3, F32B5.6, F37A8.5, F38B7.3, F46G10.2, F53C3.5, F58D5.5, fbxa-24, fbxl-1, fkh-7, fmil-1, frm-7,
ftt-2, gid-2, gmeb-1, gpb-1, gpcp-1, grk-1, H10E21.5, hda-4, hif-1, hlh-11, hlh-30, ifbp-1, igeg-1, ikb-1, ipla-2, ist-1, jph-1, jun-1, K02A6.3, K05F1.6, K09F5.6, K09F6.9, K10C3.4, kin-1, kin-29,
klc-2, klp-4, kpc-1, ldb-1, lec-3, let-756, lgc-39, lin-14, lin-17, lin-59, lit-1, lite-1, lpr-2, M01H9.3, M02E1.1, M163.1, mak-1, mak-2, mdl-1, mdt-15, mef-2, mfsc-1, miz-1, mnk-1, mrp-2,
myrf-2, ncr-1, nep-11, nep-26, nfki-1, nhr-1, nhr-105, nhr-120, nhr-14, nhr-182, nhr-19, nhr-3, nhr-4, nhr-45, nhr-46, nhr-49, nhr-6, nhr-88, nrx-1, olrn-1, pde-3, pde-4, pef-1, pes-4, pkc-1,
plc-1, pmk-3, pqn-48, pry-1, ptl-1, ptp-1, ptp-3, R02F11.2, R04E5.8, R05G6.10, R06C1.6, R08C7.12, R11F4.1, rei-2, rga-6, saeg-1, scd-1, sea-2, sek-1, sem-4, shn-1, siah-1, sipa-1, slc-25A29, sma-9,
srr-4, sta-2, sup-37, syx-2, T01D3.3, T01E8.1, T12A7.2, T13H5.1, T27F6.8, T28B11.1, tax-6, tent-5, tmem-184, toca-1, toe-4, tpa-1, tps-1, trk-1, tub-2, unc-103, unc-108, unc-14, unc-2, unc-43, unc-49,
unc-51, unc-53, unc-73, unc-9, unc-94, unk-1, vab-3, vhp-1, vps-32.1, W03G11.4, W06H8.6, xbx-5, Y43F8C.3, Y44A6C.1, Y54G2A.11, Y54G2A.26, ZC190.4, ZC239.6, ZC443.3, zfh-2, zfp-1, zip-2, zip-9, ZK470.2, ztf-22
